# Secondary Parkinson Disease

Organism: Homo sapiens
Source: DisGeNET, all sources
Class: Disease or Syndrome

Score 0.3 or more (12):
BCHE, CNR2, GDNF, NOS2, PRKN, ABCB1, PON1, RGS2, SHH, TFAM, ATP13A2, FMC1

Score below 0.1, mostly text-mined (6):
FYN, HLA-A, SLC6A3, SNCA, SYNM, LRRK2

UMLS: C0030569
